# mRNA alternative polyadenylation

Organism: Gallus gallus
Source: Gene Ontology annotations
Aspect: biological process
Evidence codes: IBA biological aspect of ancestor; IEA electronic annotation; ISS sequence or structural similarity

The process of generating multiple mRNA molecules with variable 3'-end length formation from a given pre-mRNA by differential use of cleavage and polyadenylation signals (pA signals).

Genes annotated directly (3):
- CPSF6 (cleavage and polyadenylation specific factor 6): involved in, IBA; ISS
- CPSF7 (cleavage and polyadenylation specific factor 7): involved in, IBA; IEA
- NUDT21 (nudix hydrolase 21): involved in, IEA

Identifier: GO:0110104
Parent terms: is a mRNA 3'-end processing
